muscle cell of tergosternal muscle 47c
Drosophila melanogaster, FlyBase phenotype annotations (phenotypic class, or the anatomical structure affected)

Any muscle cell (FBbt:00005074) that is part of some tergosternal muscle 47c (FBbt:00058896).

Identifier: FBbt:00003375
Synonyms: DVM 47c cell
Parent terms: is a tergosternal muscle cell; part of tergosternal muscle 47c

Genes whose perturbation gives this phenotype (3):
- flw (flapwing): flw<2> PMID:410901
- vtw (vertical wings): vtw<2> PMID:410901; vtw<1> PMID:410901
- wupA (wings up A): wupA<hdp-2> PMID:1899228; wupA<hdp-2> PMID:410901; wupA<hdp-3> PMID:8052239
